Organism: Arabidopsis thaliana
Source: miEAA, miRBase Cluster precursor

microRNAs (2):
ath-MIR5595a ath-MIR5995b

microRNA set: chr2 10026910 10027050
